Organism: Homo sapiens
Source: Probes & Drugs

Targets (4):
- CTSB (cathepsin B): biochemical pActivity 9.17
- CTSK (cathepsin K): biochemical pActivity 9.85
- CTSL (cathepsin L): biochemical pActivity 9.8
- CTSS (cathepsin S): biochemical pActivity 9.29

Compound: PD137780
